Organism: Sus scrofa
Source: TISSUES (Jensen lab), experiments channel; confidence from 1 to 5 (part 1 of 3)
Aspect: BrendaTissueOBO

Genes annotated directly (2):
- GLI4 (GLI family zinc finger 4): confidence 2, Aarhus | confidence 1, Aarhus
- ZNF397 (zinc finger protein 397): confidence 1, Aarhus | confidence 0, Aarhus

Genes annotated directly: confidence 1, Aarhus (5490):
A0A286ZHX0_PIG, A0A286ZLJ2_PIG, A0A286ZNZ8_PIG, A0A287BAP6_PIG, A0A287BDP1_PIG, A0A287BKE9_PIG, A0A287BKK9_PIG, A0A480K168_PIG, A0A5G2QDW9_PIG, A0A5G2QE41_PIG, A0A5G2QHM0_PIG, A0A5G2QNQ5_PIG, A0A5G2QVN8_PIG, A0A5G2QXZ6_PIG, A0A5G2R996_PIG, A4GALT, AACS, AAR2, AASDHPPT, AATF, ABCA3, ABCA5, ABCB1, ABCB10, ABCB6,
ABCB7, ABCB8, ABCB9, ABCC5, ABCE1, ABCF2, ABCF3, ABCG1, ABCG4, ABHD1, ABHD13, ABHD17B, ABHD17C, ABHD2, ABHD5, ABHD6, ABI1, ABI2, ABI3BP, ABITRAM, ABLIM1, ABLIM2, ABLIM3, ABRACL, ABRAXAS1,
ABRAXAS2, ABTB1, ABTB2, ABTB3, ACAA2, ACACA, ACAD10, ACAD11, ACAD9, ACADL, ACADM, ACADS, ACADSB, ACADVL, ACAP2, ACAP3, ACAT1, ACBD6, ACE, ACER3, ACIN1, ACKR1, ACKR3, ACO1, ACOT4,
ACOT6, ACOT9, ACOX1, ACOX3, ACP1, ACP2, ACP4, ACP6, ACP7, ACSF3, ACSL1, ACSS2, ACSS3, ACTA2, ACTC1, ACTN1, ACTN2, ACTR10, ACTR1B, ACTR5, ACTR6, ACTR8, ACVR1, ACVR1B, ACVR2A,
ACVRL1, ACY1, ADA, ADAM10, ADAM11, ADAM15, ADAM17, ADAM22, ADAM23, ADAM9, ADAMTS4, ADAP2, ADAR, ADARB1, ADARB2, ADCK2, ADCK5, ADCY1, ADCY2, ADCY3, ADCY5, ADCY6, ADCY9, ADD2, ADGRA3,
ADGRB2, ADGRB3, ADGRE5, ADGRF5, ADGRG1, ADGRL1, ADGRL2, ADGRL3, ADHFE1, ADIPOR2, ADK, ADNP, ADNP2, ADO, ADORA1, ADORA3, ADPGK, ADPRM, ADPRS, ADRA1B, ADRA1D, ADRA2A, ADSL, ADSS2, AEBP2,
AEN, AFDN, AFF2, AFF4, AFTPH, AGA, AGAP3, AGBL5, AGFG1, AGFG2, AGGF1, AGK, AGL, AGO1, AGPAT2, AGPS, AGRN, AGTPBP1, AHCTF1, AHCY, AHCYL2, AHI1, AHNAK2, AHSA2, AIDA,
AIFM2, AIFM3, AIMP1, AIMP2, AK3, AK4, AK5, AK6, AKAP13, AKAP5, AKAP8, AKAP8L, AKAP9, AKIP1, AKIRIN2, AKR1B1, AKR7A2, AKT1S1, AKT2, ALAS1, ALAS2, ALDH16A1, ALDH18A1, ALDH1A1, ALDH1B1,
ALDH1L2, ALDH4A1, ALDH9A1, ALG10, ALG12, ALG3, ALG5, ALG9, ALOX5, AMBRA1, AMER3, AMIGO1, AMIGO2, AMIGO3, AMMECR1L, AMOT, AMOTL1, AMOTL2, AMZ2, ANAPC10, ANAPC15, ANAPC5, ANAPC7, ANGEL1, ANGEL2,
ANGPT1, ANGPTL2, ANK1, ANKFY1, ANKHD1, ANKIB1, ANKRA2, ANKRD11, ANKRD12, ANKRD13A, ANKRD13B, ANKRD13D, ANKRD17, ANKRD2, ANKRD27, ANKRD28, ANKRD29, ANKRD34B, ANKRD34C, ANKRD40, ANKRD42, ANKRD46, ANKRD52, ANKRD54, ANKRD9,
ANKS3, ANKZF1, ANO10, ANO4, ANO5, ANOS1-2, ANTKMT, ANTXR1, ANXA1, ANXA4, AP1AR, AP1G1, AP1M1, AP3B1, AP3M1, AP3S2, AP4S1, AP5M1, AP5Z1, APAF1, APBA2, APBA3, APBB1IP, APBB2, APBB3,
APC2, APEH, APEX2, APH1B, API5, APIP, APLF, APMAP, APOC3, APOO, APPBP2, APPL2, AQP11, AQP3, ARAF, ARAP1, ARAP2, ARB2A, AREL1, ARF3, ARFGAP2, ARFGAP3, ARFGEF1, ARFGEF2, ARFIP1,
ARHGAP1, ARHGAP12, ARHGAP18, ARHGAP21, ARHGAP24, ARHGAP25, ARHGAP27, ARHGAP29, ARHGAP32, ARHGAP36, ARHGAP39, ARHGAP4, ARHGAP45, ARHGAP5, ARHGAP6, ARHGDIB, ARHGEF10L, ARHGEF11, ARHGEF12, ARHGEF18, ARHGEF25, ARHGEF26, ARHGEF3, ARHGEF37, ARHGEF6,
ARID1A, ARID1B, ARID2, ARID4A, ARID4B, ARID5A, ARID5B, ARIH2, ARL10, ARL11, ARL15, ARL4A, ARL6, ARL6IP4, ARL6IP6, ARL9, ARMC1, ARMC6, ARMC8, ARMH3, ARMH4, ARNT, ARPC1B, ARPIN, ARPP21,
ARRDC2, ARRDC3, ARSK, ARVCF, ARX, ASAH1, ASAH2, ASAP1, ASAP2, ASB1, ASB13, ASB6, ASB8, ASCC1, ASCC3, ASF1A, ASH1L, ASH2L, ASIC1, ASIC4, ASL, ASNS, ASNSD1, ASPA, ASPHD2,
ASS1, ASTN1, ASTN2, ASXL1, ASXL2, ATAD1, ATAD3A, ATAT1, ATE1, ATF2, ATF3, ATF5, ATF6, ATF7, ATF7IP, ATG10, ATG13, ATG14, ATG16L1, ATG2A, ATG2B, ATG4A, ATG4C, ATG4D, ATG7,
ATG9A, ATIC, ATL1, ATL2, ATL3, ATM, ATOSA, ATOSB, ATP10A, ATP11B, ATP11C, ATP13A1, ATP13A3, ATP13A4, ATP23, ATP2A3, ATP2B1, ATP2B3, ATP2B4, ATP6V0A2, ATP6V0E1, ATP6V1C2, ATP6V1D, ATP8A1, ATP8B2,
ATP9B, ATRAID, ATRN, ATRNL1, ATXN1, ATXN2, ATXN2L, ATXN3, AUTS2, AVL9, AVPI1, AXIN1, AZI2, B3GALNT1, B3GALT2, B3GALT4, B3GALT6, B3GAT2, B3GLCT, B3GNT2, B4GALT3, B4GALT5, B4GALT6, B4GALT7, B9D2,
BACC1, BAG1, BAG2, BAG3, BAHD1, BAIAP2, BAIAP3, BAK1, BAMBI, BANP, BAZ1B, BAZ2A, BAZ2B, BBOX1, BBS2, BBS4, BBS7, BBX, BCAM, BCAR1, BCAR3, BCAS3, BCAT1, BCCIP, BCL2L13,
BCL6, BCL7A, BCL7B, BCL7C, BCL9, BCOR, BDNF, BET1, BET1L, BEX5, BFAR, BHLHE40, BICD1, BICDL1, BICRAL, BID, BIN2, BIRC6, BIVM, BLMH, BLOC1S2, BLOC1S4, BLOC1S5, BLOC1S6, BLTP1,
BLTP2, BLTP3B, BLZF1, BMAL1, BMI1, BMP1, BMP2K, BMP6, BMP7, BMPER, BMPR1A, BMPR1B, BMS1, BNIP1, BOD1L1, BORCS7, BPNT1, BRAF, BRCC3, BRD10, BRD3, BRD4, BRD8, BRI3BP, BRINP2,
BRINP3, BRIX1, BRMS1, BRMS1L, BROX, BRPF1, BRPF3, BRWD1, BSDC1, BSN, BTBD1, BTBD17, BTBD9, BTRC, BUB3, BUD13, BUD23, BZW2, C10orf90, C11orf1, C11orf54, C11orf97, C12H17orf75, C12orf10, C12orf29,
C12orf4, C12orf49, C12orf65, C14H12orf43, C15orf40, C16orf58, C16orf72, C16orf87, C16orf91, C18orf21, C18orf25, C19orf25, C19orf47, C19orf53, C1D, C1GALT1, C1GALT1C1, C1H15orf61, C1orf131, C1orf21, C1orf210, C1orf74, C1QL3, C20orf194, C21orf91,
C2CD2, C2CD2L, C2H11orf98, C2orf49, C2orf72, C2orf76, C2orf80, C2orf88, C3orf14, C4A, C4H8orf33, C4orf33, C5AR1, C5orf15, C5orf22, C5orf24, C5orf51, C6H1orf174, C6H1orf50, C6orf89, C7orf50, C8G, C8orf37, C8orf82, C9orf40,
C9orf72, CA11, CA4, CA5B, CA8, CAB39L, CABCOCO1, CABIN1, CABLES2, CACFD1, CACHD1, CACNA1A, CACNA1E, CACNA1G, CACNA2D1, CACNA2D2, CACNA2D3, CACNB1, CACNB2, CACNB3, CACNG2, CACNG3, CACNG5, CACNG6, CACNG8,
CACUL1, CADM2, CADPS2, CALB1, CALD1, CAMK1, CAMK1D, CAMK1G, CAMK4, CAMKK1, CAMKK2, CAMKMT, CAMSAP1, CAMSAP2, CAMSAP3, CAMTA2, CAND2, CAP1, CAPN1, CAPN15, CAPN5, CAPN7, CAPRIN2, CAPS, CAPZA2,
CARHSP1, CARM1, CARMIL1, CARMIL2, CARMIL3, CARNMT1, CARS1, CARTPT, CASC3, CASD1, CASK, CASP1, CASP6, CASP9, CAST, CASTOR1, CASTOR2, CATSPERZ, CAV1, CAV2, CAVIN3, CBARP, CBFA2T2, CBLL1, CBLN4,
CBR4, CBX1, CBX5, CC2D1A, CC2D1B, CCAR1, CCAR2, CCDC107, CCDC12, CCDC120, CCDC126, CCDC14, CCDC149, CCDC159, CCDC186, CCDC191, CCDC22, CCDC25, CCDC28A, CCDC30, CCDC43, CCDC50, CCDC51, CCDC59, CCDC6,
CCDC61, CCDC62, CCDC66, CCDC71, CCDC80, CCDC82, CCDC85A, CCDC86, CCDC88A, CCDC9, CCDC90B, CCDC91, CCDC9B, CCHCR1, CCK, CCM2, CCN1, CCN2, CCN3, CCNC, CCND1, CCND2, CCNDBP1, CCNE1, CCNG2,
CCNH, CCNI2, CCNK, CCNL1, CCNQ, CCNT2, CCNYL1, CCR5, CCS, CCSAP, CCSER2, CCZ1, CD14, CD164L2, CD1D, CD302, CD34, CD40, CD44, CD53, CD58, CD68, CD82, CD83, CD93,
CDADC1, CDC20, CDC23, CDC26, CDC27, CDC37L1, CDC40, CDC42BPA, CDC42BPB, CDC42EP2, CDC42EP4, CDC42SE1, CDC45, CDC5L, CDC73, CDCA4, CDH10, CDH13, CDH18, CDH20, CDH22, CDH24, CDH4, CDH6, CDH8,
CDK10, CDK11, CDK12, CDK13, CDK14, CDK17, CDK18, CDK19, CDK20, CDK2AP2, CDK5RAP2, CDK5RAP3, CDK8, CDKL2, CDKL5, CDKN2AIP, CDKN2C, CDPF1, CDS1, CDS2, CDT1, CDV3, CDYL, CEBPA, CEBPD,
CEBPG, CEBPZ, CEBPZOS, CELF1, CELF2, CELF3, CELF5, CELF6, CELSR1, CENPK, CENPP, CENPW, CEP104, CEP120, CEP131, CEP170, CEP170B, CEP19, CEP41, CEP43, CEP63, CEP68, CEP70, CEPT1, CERCAM,
CERS4, CERS5, CERS6, CERT1, CETN3, CFAP100, CFAP298, CFAP410, CFAP97, CFD, CFH, CFI, CFLAR, CGNL1, CGREF1, CGRRF1, CH25H, CHAC1, CHAC2, CHCHD1, CHCHD4, CHD1L, CHD2, CHD5, CHD6,
CHD7, CHD8, CHDH, CHERP, CHFR, CHIC1, CHID1, CHKA, CHL1, CHM, CHMP4A, CHMP6, CHODL, CHORDC1, CHP1, CHPF2, CHRAC1, CHRDL1, CHRNA2, CHRNA6, CHST11, CHST12, CHST15, CHSY1, CHUK,
CHURC1, CIAO1, CIAO3, CIAPIN1, CIART, CIBAR1, CILK1, CINP, CITED1, CITED4, CIZ1, CLASP1, CLCC1, CLCN6, CLEC14A, CLEC16A, CLEC18, CLEC2D, CLEC3B, CLINT1, CLIP1, CLIP4, CLK1, CLK2, CLK3,
CLK4, CLMN, CLN5, CLN6, CLOCK, CLPB, CLPP, CLPX, CLTRN, CLUH, CLVS2, CLYBL, CMPK2, CMSS1, CMTM6, CMTM7, CMTR1, CNIH4, CNKSR2, CNKSR3, CNMD, CNN1, CNN2, CNNM2, CNNM3,
CNOT1, CNOT11, CNOT2, CNOT3, CNOT4, CNOT6, CNOT6L, CNOT8, CNOT9, CNPPD1, CNPY3, CNR1, CNST, CNTN4, CNTN6, COASY, COBLL1, COG2, COG3, COG5, COG6, COG7, COG8, COIL, COL1A1,
COL1A2, COL25A1, COL4A1, COL4A2, COL5A3, COLGALT2, COMMD10, COMMD2, COMMD3, COMMD4, COMMD8, COP1, COPB1, COPB2, COPG2, COPS2, COQ10B, COQ2, COQ4, COQ5, COQ6, COQ8A, CORO1C, CORO2B, CORO6,
COX15, COX16, COX19, COX6A2, CP, CPEB1, CPEB2, CPEB3, CPEB4, CPNE1, CPNE3, CPNE4, CPNE5, CPOX, CPQ, CPSF2, CPSF3, CPSF6, CPSF7, CPT1C, CPT2, CPVL, CPXM2, CRABP1, CRACD,
CRAMP1, CRBN, CREB1, CREB3L2, CREB5, CREBRF, CREBZF, CREG2, CREM, CRIM1, CRLF3, CRLS1, CRSP-2, CRSP3, CRTAC1, CRTC1, CRTC2, CRY1, CRY2, CRYBB2, CRYL1, CRYM, CRYZ, CRYZL1, CS,
CSE1L, CSGALNACT1, CSK, CSMD3, CSNK1G3, CSNK2A1, CSNK2A2, CSPP1, CSRNP3, CSRP2, CSTF1, CSTF2, CSTF3, CSTPP1, CTBP2, CTCF, CTDP1, CTNNA1, CTNNA3, CTNNBL1, CTNND1, CTPS1, CTPS2, CTR9, CTSC,
CTSS, CTSZ, CTTNBP2, CTTNBP2NL, CUEDC1, CUEDC2, CUL2, CUL3, CUL4B, CUL5, CUL7, CUL9, CUX1, CUX2, CWC27, CWF19L2, CXCL10, CXCL12, CXCL16, CXorf21, CXorf38, CXorf56, CXXC1, CYB561, CYB561A3,
CYB561D2, CYB5D2, CYB5R4, CYBB, CYBC1, CYBRD1, CYC1, CYGB, CYLD, CYP27A1, CYP2J34, CYP2U1, CYREN, CYSRT1, CYTH1, CYTH2, CYTH4, CYTL1, DAAM1, DAB1, DAB2IP, DAGLA, DALRD3, DAO, DAP3,
DAPK1, DAPK2, DAXX, DBP, DBT, DCAF1, DCAF10, DCAF11, DCAF13, DCAF15, DCAF6, DCAF7, DCAF8, DCAKD, DCBLD2, DCHS1, DCLK2, DCN, DCP2, DCPH1, DCPS, DCTD, DCUN1D2, DCUN1D3, DCUN1D4,
DCUN1D5, DCX, DDB2, DDC, DDHD1, DDIT4L, DDN, DDO, DDOST, DDR2, DDX1, DDX18, DDX20, DDX21, DDX25, DDX27, DDX28, DDX42, DDX46, DDX49, DDX50, DDX51, DDX52, DDX54, DDX55,
DDX56, DECR1, DECR2, DEDD, DEDD2, DEF6, DEF8, DEGS2, DEK, DELE1, DENND10, DENND11, DENND2A, DENND4A, DENND4B, DENR, DEPDC5, DEPTOR, DERA, DES, DESI1, DESI2, DET1, DFFA, DGAT1,
DGCR8, DGKA, DGKB, DGKD, DGKE, DGKZ, DGUOK, DHCR7, DHRS1, DHRS13, DHRS3, DHRS4, DHRS7, DHX15, DHX16, DHX32, DHX34, DHX35, DHX36, DHX38, DHX40, DHX8, DIAPH1, DICER1, DIO2,
DIP2B, DIP2C, DIPK2A, DIS3L2, DISP3, DIXDC1, DKC1, DLAT, DLC1, DLG1, DLG2, DLG3, DLG4, DLG5, DLGAP1, DLL1, DMAC2L, DMD, DMP1, DMTF1, DMXL1, DMXL2, DNAAF10, DNAAF11, DNAH9,
DNAJA3, DNAJB11, DNAJB12, DNAJB5, DNAJC1, DNAJC10, DNAJC11, DNAJC12, DNAJC13, DNAJC14, DNAJC15, DNAJC16, DNAJC17, DNAJC2, DNAJC21, DNAJC27, DNAJC28, DNAJC3, DNAJC5B, DNAJC8, DNAL1, DNAL4, DNASE2, DNM3, DNMT1,
DNMT3A, DNPEP, DNPH1, DNTTIP1, DNTTIP2, DOCK1, DOCK10, DOCK3, DOCK4, DOCK5, DOHH, DOK1, DOK5, DOK7, DOLPP1, DONSON, DOP1A, DPAGT1, DPF1, DPH1, DPH5, DPH6, DPM2, DPP10, DPP8,
DPY19L3, DPY19L4, DPYSL4, DPYSL5, DR1, DRAM2, DRC10, DRC4, DRC8, DRG1, DROSHA, DSTYK, DTD1, DTD2, DTNA, DTNB, DTNBP1, DTX1, DTX4, DUSP1, DUSP10, DUSP11, DUSP12, DUSP14, DUSP15,
DUSP19, DUSP28, DUT, DVL2, DVL3, DXO, DYNC1LI1, DYNC2I1, DYNC2I2, DYNLT1, DYRK1A, DYRK1B, DYRK2, DYSF, DZIP3, E2F3, E2F4, E2F6, E2F7, E4F1, EAPP, EBAG9, EBF4, EBI3, EBPL,
ECD, ECE1, ECEL1, ECH1, ECHDC1, ECHDC3, ECI2, ECPAS, EDC3, EDC4, EDEM2, EDEM3, EDNRB, EDRF1, EED, EEF1E1, EEF2K, EEF2KMT, EEIG2, EFCAB11, EFCAB14, EFCAB7, EFCC1, EFL1, EFNA1,
EFNA3, EFNB3, EFR3B, EFS, EFTUD2, EGFL8, EGLN3, EGR1, EHBP1L1, EHD2, EHMT2, EIF1AY, EIF2A, EIF2AK3, EIF2AK4, EIF2B1, EIF2B2, EIF2B3, EIF2B5, EIF2D, EIF2S1, EIF2S3, EIF3M, EIF4A3, EIF4E,
EIF4E2, EIF4EBP1, EIF4EBP2, EIF4ENIF1, EIF5B, ELAC2, ELAPOR2, ELAVL1, ELAVL2, ELF1, ELF2, ELFN2, ELL2, ELMO2, ELMOD3, ELOA, ELOVL1, ELOVL2, ELOVL4, ELOVL6, ELP1, ELP2, ELP4, EMC1, EMC8,
EMC9, EMG1, EML3, EML4, EMP2, ENAH, ENG, ENPP4, ENPP5, ENPP6, ENTPD1, ENTPD3, ENTPD4, ENTREP3, EP300, EP400, EPB41, EPB41L4B, EPC1, EPC2, EPHA4, EPHA5, EPHA7, EPHB1, EPHB6,
EPM2AIP1, EPS15L1, EPS8, ERAL1, ERBB2, ERBB4, ERC1, ERCC3, ERCC4, ERCC8, ERF, ERGIC2, ERICH3, ERLIN2, ERMP1, ERO1A, ERO1B, ERP44, ESAM, ESF1, ESRRA, ESS2, ESYT1, ESYT2, ETF1,
ETFA, ETFDH, ETFRF1, ETHE1, ETNPPL, ETS1, ETV1, ETV3, EVA1C, EVC, EVI2B, EVI5, EXD2, EXO5, EXOC1, EXOC4, EXOC5, EXOC6B, EXOC7, EXOSC1, EXOSC10, EXOSC2, EXOSC4, EXOSC5, EXOSC6,
EXOSC9, EXT1, EXT2, EXTL1, EXTL2, EXTL3, EYA2, EYA3, EZH1, F11R, F1RQ46_PIG, F1RSY2_PIG, F1RY71_PIG, F1S0K0_PIG, F1SBB9_PIG, F1SCQ0_PIG, F1SDC8_PIG, F1SF34_PIG, F1SHL4_PIG, F1SL35_PIG, F1SSK4_PIG, F1STV2_PIG, F2R, F3, F5,
FAABTP, FAAH, FABP5, FADS1, FADS3, FADS6, FAF2, FAIM, FAM114A2, FAM117B, FAM120B, FAM131A, FAM131B, FAM133A, FAM133B, FAM135A, FAM135B, FAM13A, FAM13B, FAM13C, FAM149A, FAM149B1, FAM151B, FAM163B, FAM168A,
FAM169A, FAM171A1, FAM171B, FAM174A, FAM174B, FAM177A1, FAM184A, FAM187A, FAM193A, FAM199X, FAM204A, FAM20B, FAM216A, FAM217B, FAM219B, FAM222A, FAM222B, FAM234A, FAM3A, FAM43B, FAM53B, FAM76A, FAM81A, FAM8A1, FAM91A1,
FAN1, FAR1, FAR2, FARP1, FARP2, FARSA, FASTK, FASTKD1, FASTKD2, FASTKD4, FAXC, FBF1, FBH1, FBL, FBLL1, FBLN1, FBLN2, FBLN5, FBP1, FBRS, FBRSL1, FBXL17, FBXL18, FBXL19, FBXL3,
FBXL4, FBXL6, FBXO10, FBXO11, FBXO17, FBXO22, FBXO28, FBXO30, FBXO31, FBXO32, FBXO38, FBXO39, FBXO41, FBXO42, FBXO48, FBXO7, FBXO8, FBXW4, FBXW5, FBXW8, FBXW9, FCGR1A, FCHO1, FCHO2, FCHSD1,
FCHSD2, FDXR, FECH, FEM1C, FEN1, FER, FERMT2, FERMT3, FES, FEZ2, FGD1, FGD2, FGF14, FGF9, FGFR1OP2, FGFR4, FGGY, FGL2, FGR, FHIP1B, FHIP2B, FHL2, FHOD1, FHOD3, FIBP,
FIG4, FITM2, FIZ1, FKBP14, FKBP15, FKBP5, FKRP, FLAD1, FLNB, FLRT1, FLRT3, FLT1, FLT3, FLVCR1, FLYWCH1, FLYWCH2, FMNL1, FMO5, FMOD, FN1, FN3KRP, FNBP1L, FNBP4, FNDC3A, FNDC4,
FNDC9, FNIP1, FNTB, FOCAD, FOLR2, FOS, FOSL1, FOSL2, FOXK1, FOXN2, FOXN3, FOXO1, FOXO3, FOXP1, FOXP4, FOXRED1, FPGS, FPGT, FRA10AC1, FRG1, FRMD1, FRMD4A, FRMD4B, FRMD5, FRMPD3,
FRMPD4, FRRS1L, FRS2, FRS3, FRY, FRYL, FRZB, FSCN1, FSD1, FSD1L, FSIP1, FSTL5, FTSJ1, FTSJ3, FUBP1, FUBP3, FUCA1, FUCA2, FUOM, FURIN, FUT1, FUT8, FUT9, FXN, FXYD5,
FYRD1, FYTTD1, FZD10, FZD6, G0S2, G3BP1, G6PD, GAA, GAB2, GABARAPL1, GABPA, GABRA1, GABRA2, GABRA3, GABRB1, GABRB2, GABRB3, GABRD, GAD2, GADD45B, GADD45G, GAK, GAL3ST1, GAL3ST3, GALC,
GALE, GALK1, GALNS, GALNT10, GALNT13, GALNT14, GALNT16, GALNT18, GALNT2, GALNT7, GALNTL6, GALT, GAMT, GAPDHS, GAPVD1, GAR1, GAREM2, GARNL3, GARRE1, GART, GAS2L1, GASK1B, GATAD1, GATAD2A, GATAD2B,
GATB, GATC, GATM, GBA2, GBE1, GBF1, GBP2, GBX2, GCA, GCC2, GCHFR, GCLC, GCLM, GCN1, GDAP1, GDAP1L1, GDAP2, GDF10, GDF11, GDF9, GDPD5, GEM, GEMIN2, GEMIN5, GEMIN6,
GEMIN8, GET3, GET4, GFER, GFM1, GFOD1, GFPT1, GFPT2, GFRA2, GGA1, GGA2, GGA3, GGACT, GGCT, GGCX, GGH, GGPS1, GGT1, GGTA1, GIGYF2, GIMAP6, GINM1, GIT2, GJA9, GKAP1,
GLCCI1, GLCE, GLE1, GLG1, GLIPR2, GLIS2, GLMP, GLO1, GLRA2, GLRB, GLRX, GLRX5, GLS, GLT1D1, GLT8D1, GM2A, GMCL1, GMDS, GMIP, GMNN, GMPPA, GMPR, GMPR2, GMPS, GNA11,
GNA13, GNA15, GNB2, GNL1, GNL3, GNPAT, GNPDA1, GNPDA2, GNPNAT1, GNPTAB, GNPTG, GNS, GOLGA1, GOLGA3, GOLGA4, GOLGA5, GOLGB1, GOLIM4, GOLM2, GOLPH3L, GOLT1B, GON4L, GOPC, GORAB, GORASP1,
GOSR1, GOSR2, GPAA1, GPALPP1, GPAM, GPANK1, GPAT4, GPATCH11, GPATCH4, GPBP1, GPBP1L1, GPC3, GPC4, GPCPD1, GPD1L, GPD2, GPER1, GPHN, GPKOW, GPN1, GPN3, GPR12, GPR137B, GPR137C, GPR153,
GPR155, GPR176, GPR34, GPR61, GPR85, GPRIN1, GPS2, GPSM2, GPSM3, GPT, GPX8, GRAMD1A, GRAMD1B, GRB10, GRIA2, GRIA3, GRIA4, GRID1, GRID2, GRIK2, GRIK3, GRIK4, GRIK5, GRIN2A, GRIN2D,
GRK3, GRK4, GRK5, GRM1, GRM2, GRM3, GRM4, GRM5, GRM7, GRM8, GRN, GRPEL1, GRPEL2, GRWD1, GSDMD, GSDME, GSE1, GSG1L, GSK3B, GSKIP, GSPT2, GSR, GSS, GSTK1, GSTM3,
GSTO1, GSTZ1, GTF2A1, GTF2A2, GTF2B, GTF2E2, GTF2H1, GTF2H3, GTF3C1, GTF3C3, GTF3C5, GTPBP1, GTPBP10, GTPBP8, GUCD1, GUCY1A1, GUCY1A2, GUCY1B1, GUSB, GYS1, GZF1, H1-0, H1-3, H2BC5, H2BE1,
H3-3A, HACE1, HACL2, HADH, HAP1, HAPLN1, HARS2, HAT1, HAUS1, HAUS2, HAUS7, HAUS8, HCCS, HCFC2, HCK, HCLS1, HCN4, HCRT, HDAC11, HDAC2, HDAC3, HDAC6, HDAC9, HDDC2, HDDC3,
HDGFL2, HEATR5B, HEBP1, HEBP2, HECA, HECTD1, HECTD3, HECTD4, HECW1, HERC1, HERC2, HERC3, HERPUD2, HES6, HEXB, HEXIM2, HEY1, HGSNAT, HHATL, HHEX, HHIP, HHIPL1, HIBCH, HIF1A, HIGD1B,
HIKESHI, HINT3, HIP1, HIPK1, HIPK2, HIPK3, HIPK4, HIRA, HIVEP2, HK2, HK3, HLA-DRA, HLCS, HLF, HLTF, HM13, HMBOX1, HMCES, HMGB2, HMGB3, HMGCL, HMGCLL1, HMGN4, HMGXB3, HNMT,
HOGA1, HOMER1, HOMER2, HOMEZ, HOXD1, HP, HPGD, HPS3, HPS4, HPS5-2, HPSE, HR, HRH4, HS1BP3, HS2ST1, HS3ST5, HS6ST1, HS6ST3, HSBP1L1, HSD17B11, HSD17B4, HSD17B7, HSDL2, HSF1, HSF2,
HSF2BP, HSPA14, HSPB6, HSPBP1, HTD2, HTR7, HTT, HVCN1, HYAL2, HYCC2, HYI, I3L7W9_PIG, I3L9K8_PIG, I3LBH4_PIG, I3LCL5_PIG, I3LCT9_PIG, I3LEF0_PIG, I3LFU3_PIG, I3LH22_PIG, I3LKY7_PIG, I3LLG5_PIG, I3LM43_PIG, I3LND9_PIG, I3LQ36_PIG, I3LQC1_PIG,
I3LTW5_PIG, IARS1, IARS2, IBA57, IBTK, ICA1, ICE1, ICE1-2, ICMT, ICOSLG, ID1, IDE, IER3IP1, IFFO1, IFI30, IFI44L, IFIT1, IFIT2, IFIT5, IFITM1, IFNGR1, IFRD1, IFT122, IFT140, IFT172,
IFT20, IFT22, IFT25, IFT27, IFT38, IFT43, IFT46, IFT52, IFT54, IFT80, IFT81, IGDCC4, IGF1R, IGFBP4, IGSF5, IKBKB, IKZF5, IL10RA, IL11RA, IL13RA1, IL17B, IL17D, IL17RA, IL17RB, IL18BP,
IL1RAP, IL1RAPL2, IL33, IL4R, IL6R, IL6ST, ILDR2, IMMP1L, IMP4, IMPDH1, INCENP, ING2, ING4, INIP, INKA2, INO80B, INO80C, INPP1, INPP5B, INPP5D, INPP5J, INPP5K, INPPL1, INSR, INSYN1,
INSYN2A, INTS1, INTS10, INTS11, INTS12, INTS14, INTS3, INTS4, INTS5, INTS6, INTS9, IPO11, IPO13, IPO8, IPPK, IQCB1, IQCE, IQGAP1, IQSEC2, IRAG1, IRAK1, IRAK2, IRAK3, IRAK4, IRF1,
IRF2, IRF2BP1, IRF3, IRF5, IRF6, IRF9, IRGQ, IRX3, ISCA2, ISG20L2, ISM1, ISOC2, IST1, ITGA1, ITGA10, ITGA2B, ITGA3, ITGAL, ITGAM, ITGB1BP1, ITGB2, ITGB5, ITIH5, ITPR1, ITSN1,
ITSN2, IVD, IVNS1ABP, IZUMO4, JADE2, JADE3, JAG1, JAG2, JAK2, JAK3, JAKMIP1, JAKMIP2, JAKMIP3, JAM2, JAML, JAZF1, JCAD, JCHAIN, JMJD1C, JMJD4, JMJD6, JMJD8, JOSD1, JPT2, JUNB,
JUP, K7GRN6_PIG, KALRN, KANK1, KANSL1, KANSL2, KAT14, KAT2A, KAT5, KAT6A, KAT7, KAT8, KATNA1, KATNAL1, KATNB1, KATNBL1, KATNIP, KAZN, KBTBD2, KBTBD4, KCNA1, KCNA3, KCNAB1, KCNC1, KCNC3,
KCND3, KCNE5, KCNG1, KCNIP2, KCNIP3, KCNJ11, KCNJ3, KCNJ4, KCNJ9, KCNK10, KCNK2, KCNK4, KCNMA1, KCNT1, KCTD1, KCTD10, KCTD11, KCTD12, KCTD13, KCTD20, KCTD4, KCTD5, KCTD6, KCTD7, KCTD9,
KDM1A, KDM2A, KDM3A, KDM3B, KDM4B, KDM5B, KDM5C, KDM6A, KDM7A, KDM8, KDR, KDSR, KGD4, KHDC4, KHDRBS1, KHK, KHNYN, KIAA0319, KIAA0513, KIAA1143, KIAA1217, KIAA1549L, KIAA1671, KIAA2013, KIF13A,
KIF13B, KIF21B, KIFC3, KIRREL3, KIT, KITLG, KIZ, KLC4, KLF10, KLF13, KLF3, KLF6, KLF7, KLF9, KLHDC10, KLHDC4, KLHDC8A, KLHDC8B, KLHDC9, KLHL1, KLHL12, KLHL15, KLHL18, KLHL2, KLHL20,
KLHL23, KLHL24, KLHL28, KLHL32, KLHL4, KLHL40, KLHL42, KLHL5, KLHL7, KLHL8, KLHL9, KLRK1, KMT2A, KMT2C, KMT2D, KMT2E, KMT5A, KMT5B, KNDC1, KPNA1, KPNA3, KPTN, KRAS, KRIT1, KRT222,
KSR1, KTI12, KYAT1, L2HGDH, L3MBTL2, LACC1, LACTB, LACTB2, LAGE3, LAMB2, LAMC1, LAMC2, LAMP5, LAMTOR3, LARGE1, LARP1B, LARP4, LARP4B, LARS1, LARS2, LAS1L, LAT2, LCMT2, LCN2, LCN9,
LCP1, LCP2, LDB1, LDB2, LDHA, LDHD, LDLRAD3, LDLRAD4, LDLRAP1, LEF1, LEMD2, LEMD3, LENG1, LENG9, LEO1, LEPROT, LEPROTL1, LGALS8, LGALS9, LGALSL, LGI1, LGMN, LGR4, LHFPL2, LHFPL4,
LHX9, LIAS, LIAT1, LIFR, LIG3, LIMA1, LIMD2, LIMK2, LIMS1, LIMS2, LIN52, LIN54, LIN7A, LIN7C, LIPA, LIPE, LIX1L, LMAN1, LMBR1, LMBRD2, LMF2, LMNA, LMNB2, LMO1, LMO2,
LMO3, LMO4-2, LMTK2, LMTK3, LNX1, LOC100127131, LOC100152536, LOC100152566, LOC100153598, LOC100154179, LOC100155738, LOC100156231, LOC100157017, LOC100157391, LOC100511937, LOC100512181, LOC100512926, LOC100513346, LOC100513362, LOC100513741, LOC100514009, LOC100514912, LOC100515551, LOC100516039, LOC100516084,
LOC100516891, LOC100517161, LOC100517502, LOC100519177, LOC100520117, LOC100520248, LOC100520753, LOC100520903, LOC100520992, LOC100521069, LOC100521688, LOC100521877, LOC100522401, LOC100522551, LOC100522887, LOC100523747, LOC100523964, LOC100524737, LOC100524999, LOC100525027, LOC100525350, LOC100526209, LOC100620521, LOC100620532, LOC100620992,
LOC100621480, LOC100621521, LOC100621701, LOC100622590, LOC100622780, LOC100624035, LOC100624109-2, LOC100624149, LOC100624152, LOC100624559, LOC100624648, LOC100625207, LOC100626988, LOC100627283, LOC100627762, LOC100736566, LOC100737265, LOC100738508, LOC100738642, LOC100738822, LOC100739490, LOC100739561, LOC100739719, LOC102159861, LOC102162880,
LOC102164650, LOC102167001, LOC106506400, LOC106510645, LOC110255209, LOC110256581, LOC110258620, LOC110259265, LOC110261043, LOC641352, LONP1, LONRF1, LONRF3, LPCAT1, LPCAT2, LPCAT3, LPGAT1, LPIN1, LPXN, LRATD1, LRCH1, LRCH4, LRFN1, LRFN3, LRFN5,
LRIG1, LRP12, LRP4, LRP5, LRP6, LRP8, LRPPRC, LRRC1, LRRC14, LRRC20, LRRC24, LRRC28, LRRC39, LRRC4, LRRC41, LRRC42, LRRC4C, LRRC57, LRRC58, LRRC59, LRRC7, LRRC71, LRRC73, LRRC8B, LRRC8C,
LRRCC1, LRRFIP1, LRRFIP2, LRRN2, LRRN3, LRRTM3, LRRTM4, LRSAM1, LRTM2, LSG1, LSM11, LSM14B, LSM5, LSM6, LSS, LTA4H, LTAP1, LTBP3, LTBR, LTC4S, LTN1, LTO1, LTV1, LUC7L, LURAP1,
LUZP1, LY75, LYL1, LYN, LYPD1, LYPLA1, LYPLA2, LYPLAL1, LYRM1, LYRM7, LYSET, LYSMD2, LZTFL1, LZTR1, MACF1, MACROD2, MAD1L1, MAD2L1, MAD2L2, MADD, MAFK, MAGEH1, MAGEL2, MAGI1, MAGI2,
MAGI3, MAGIX, MAGOH, MAGOHB, MAIP1, MAK16, MAMDC2, MAMDC4, MAN1A2, MAN1C1, MAN2A1, MAN2C1, MANEA, MAP1S, MAP2K5, MAP2K6, MAP3K12, MAP3K13, MAP3K3, MAP3K4, MAP3K5, MAP4K2, MAP4K3, MAPDA, MAPK14,
MAPK1IP1L, MAPK4, MAPK6, MAPK8, MAPKAP1, MAPKAPK2, MAPKAPK3, MAPKAPK5, MARCHF1, MARCHF3, MARCHF5, MARCHF7, MARCHF8, MARK1, MARK2, MARS1, MASP2, MAST2, MAST3, MATK, MAVS, MB21D2, MBD1, MBD2, MBD6,
MBIP, MBLAC2, MBNL1, MBTD1, MBTPS1, MBTPS2, MCAT, MCC, MCCC1, MCCC2, MCEE, MCF2, MCF2L2, MCHR1, MCM3AP, MCMBP, MCOLN1, MCRIP2, MCRS1, MCTP1, MCU, MCUB, MDC1, MDM4, MDP1,
ME1, ME2, ME3, MECP2, MED1, MED10, MED11, MED12, MED13, MED14, MED15, MED16, MED17, MED18, MED19, MED21, MED25, MED27, MED30, MED31, MED6, MED7, MED8, MED9, MEF2C,
MEF2D, MEGF10, MEGF8, MEIS3, MEMO1, MEN1, MERTK, MESD, MESP1, MESP2, METAP1, METAP2, METTL14, METTL15, METTL18, METTL22, METTL23, METTL3, METTL4, METTL5, METTL6, METTL8, METTL9, MEX3C, MEX3D,
MFAP3L, MFSD1, MFSD11, MFSD12, MFSD2A, MFSD8, MGAT2, MGAT4B, MGAT5, MGAT5B, MGME1, MGMT, MGP, MGRN1, MIA3, MIB1, MIB2, MICAL2, MICAL3, MICALL2, MICU2, MICU3, MID2, MIDN, MIEF1,
MIER1, MIER2, MIGA1, MIGA2, MIMS2, MINDY1, MINDY3, MINK1, MINPP1, MIOS, MIPEP, MISP3, MITD1, MIX23, MKKS, MKLN1, MKNK1, MKRN2, MLEC, MLH1, MLH3, MLLT1, MLLT10, MLLT3, MLST8,
MLX, MMAB, MMADHC, MMD, MMD2, MMGT1, MMP14, MMP15, MMP2, MMP24, MMS19, MMUT, MOB3A, MOB4, MOCS1, MOCS3, MOGS, MON1A, MON1B, MON2, MORC2, MORC3, MORN2, MOSPD1, MOSPD2,
MOSPD3, MPDU1, MPDZ, MPG, MPHOSPH10, MPHOSPH8, MPI, MPND, MPP2, MPPE1, MPPED2, MPST, MPZL1, MRAP2, MRI1, MRM3, MROH1, MRPL1, MRPL10, MRPL11, MRPL13, MRPL15, MRPL16, MRPL17, MRPL19,
MRPL3, MRPL35, MRPL36, MRPL38, MRPL39, MRPL4, MRPL42, MRPL44, MRPL46, MRPL47, MRPL48, MRPL49, MRPL50, MRPL51, MRPL52, MRPL54, MRPL55, MRPL9, MRPS14, MRPS17, MRPS18B, MRPS2, MRPS22, MRPS24, MRPS27,
MRPS28, MRPS31, MRPS35, MRPS5, MRPS7, MRPS9, MRRF, MRS2, MRTFA, MRTFB, MRTO4, MS4A7, MSANTD1, MSANTD4, MSH4, MSI1, MSI2, MSL1, MSL2, MSMB, MT1A, MTA2, MTA3, MTAP, MTARC1,
MTARC2, MTCH2, MTCL1, MTCL2, MTCP1, MTDH, MTERF2, MTERF3, MTF1, MTF2, MTFMT, MTFP1, MTFR1, MTFR1L, MTG1, MTHFD1, MTHFR, MTIF2, MTM1, MTMR1, MTMR10, MTMR3, MTMR4, MTMR7, MTO1,
MTOR, MTR, MTREX, MTRF1, MTRF1L, MTRR, MTSS1, MTUS1, MTX1, MTX2, MVK, MVP, MX2, MXD4, MXI1, MXRA8, MYADM, MYCBP2, MYD88, MYEF2, MYH14, MYH7, MYH7B, MYL1, MYL11,
MYL2, MYL3, MYL6, MYL9, MYLIP, MYLK, MYNN, MYO10, MYO16, MYO1B, MYO1C, MYO1D, MYO1E, MYO6, MYO9A, MYO9B, MYOZ1, MYOZ2, MYPOP, MYRIP, MYSM1, N4BP1, NAA15, NAA20, NAA30,
NAA40, NAA50, NAAA, NAB1, NABP1, NABP2, NACAD, NADK2, NAF1, NAGLU, NAGPA, NALCN, NALF1, NALF2, NAMPT, NARF, NAT10, NAT9, NAV1, NAV2, NAV3, NAXD, NAXE, NBAS, NBEA,
NBN, NCAM2, NCAPH2, NCBP1, NCBP3, NCEH1, NCF1, NCF4, NCK1, NCK2, NCKAP1L, NCKAP5L, NCKIPSD, NCLN, NCMAP, NCOA1, NCOA2, NCOA5, NCOA6, NDOR1, NDP, NDRG4, NDST2, NDUFA6, NDUFAF1,
NDUFAF2, NDUFAF4, NDUFAF5, NDUFAF7, NECAB1, NECAB3, NECAP2, NECTIN2, NECTIN3, NEDD4, NEDD4L, NEIL2, NEK1, NEK4, NEK6, NEK7, NEK9, NELFA, NELFB, NEMF, NENF, NEO1, NET1, NETO2, NEU1,
NEURL1, NEURL4, NF1, NF2, NFAT5, NFIB, NFIL3, NFKBIA, NFKBIB, NFKBIE, NFKBIL1, NFRKB, NFS1, NFX1, NFYB, NGB, NGDN, NGEF, NGFR, NGLY1, NHLH2, NIBAN2, NIF3L1, NIM1K, NIN,
NIP7, NIPBL, NIPSNAP3A, NIT1, NIT2, NKAIN1, NKAIN2, NKAP, NKAPD1, NKG7, NKIRAS2, NKRF, NKTR, NKX2-2, NLE1, NLGN1, NLGN3, NMD3, NME3, NME6, NMNAT2, NMRK1, NMT2, NNT, NOAZFP,
NOB1, NOC2L, NOC4L, NOCT, NOL3, NOL4, NOL4L, NOL8, NOL9, NOLC1, NOM1, NOP14, NOP2, NOP56, NOP58, NOPCHAP1, NOS3, NOSIP, NOTCH3, NOTCH4, NOVA1, NOVA2, NPAS2, NPAS3, NPAT,
NPEPL1, NPHP1, NPLOC4, NPM3, NPNT, NPR2, NPRL3, NPTX2, NPY1R, NQO1, NR1H3, NR2C2, NR2E1, NR2F2, NR2F6, NR3C1, NR4A2, NRARP, NRAS, NRBF2, NRCAM, NRDC, NRF1, NRG3, NRIP1,
NRIP2, NRIP3, NRP1, NRXN3, NSD1, NSD2, NSD3, NSMCE4A, NSRP1, NSUN2, NSUN4, NSUN5, NT5C2, NT5C3A, NT5DC1, NT5E, NT5M, NTHL1, NTMT1, NTN1, NTN4, NTRK3, NUAK1, NUBP1, NUBP2,
NUBPL, NUCB2, NUDCD2, NUDT12, NUDT13, NUDT15, NUDT16L1, NUDT18, NUDT2, NUDT22, NUDT5, NUDT6, NUFIP2, NUMB, NUMBL, NUP133, NUP153, NUP155, NUP188, NUP214, NUP35, NUP50, NUP62, NUP98, NUS1,
NVL, NXF1, NXN, NXPE3, NXT1, NXT2, OAF, OAS1, OAS2, OAZ3, OBI1, OBSL1, OCLN, OCRL, ODAD2, ODAD4, ODF2, ODF2L, ODR4, OFD1, OGA, OGDHL, OGFOD2, OGFOD3, OGFRL1,
OGN, OLFM3, OPA1, ORAI3, ORC2, ORC3, ORC4, ORC5, ORMDL1, ORMDL2, OSBP, OSBP2, OSBPL5, OSBPL6, OSBPL8, OSBPL9, OSGEPL1, OSGIN2, OSTC, OSTF1, OSTM1, OTC, OTUD4, OTUD6B, OTUD7A,
OTUD7B, OTULIN, OTULINL, OTX2, OXCT1, OXNAD1, OXSM, OXSR1, P2RX4, P2RX6, P2RX7, P2RY1, P2RY6, P3H1, P4HA1, PAAF1, PABIR2, PABPC4, PACC1, PACRGL, PACSIN2, PACSIN3, PAGE2B, PAK1IP1, PAK2,
PALLD, PALM, PALS1, PALS2, PAMR1, PAN2, PAN3, PANK1, PANK2, PANK3, PANK4, PAPSS2, PAQR3, PAQR4, PARD3, PARG, PARM1, PARN, PARP2, PARP3, PARP4, PARS2, PARVA, PARVB, PARVG,
PATL1, PATZ1, PAX6, PAXBP1, PBDC1, PBLD, PBX1, PBX3, PCBP3, PCCB, PCDH1, PCDH10, PCDH17, PCDH7, PCF11, PCGF1, PCGF3, PCID2, PCIF1, PCLO, PCM1, PCMTD1, PCNA, PCNX1, PCNX2,
PCNX3, PCNX4, PCOLCE, PCYOX1, PCYOX1L, PCYT1A, PCYT1B, PDCD10, PDCD7, PDCL3, PDE10A, PDE3B, PDE4B, PDE4D, PDE7A, PDE7B, PDE8A, PDGFA, PDGFB, PDGFC, PDGFRB, PDHX, PDIA4, PDIK1L, PDK1,
PDK3, PDK4, PDLIM1, PDLIM4, PDLIM5, PDPK1, PDPN, PDPR, PDS5B, PDZD11, PDZD8, PECAM1, PECR, PEDS1, PELI1, PELO, PELP1, PEMT, PES1, PEX1, PEX11A, PEX12, PEX13, PEX14, PEX16,
PEX2, PEX3, PEX5, PEX5L, PEX6, PEX7, PFDN4, PFKFB3, PFKFB4, PGAP1, PGAP3, PGBD1, PGLS, PGM2, PGM2L1, PGM3, PHACTR1, PHACTR2, PHACTR4, PHC1, PHF1, PHF11, PHF12, PHF13, PHF14,
PHF2, PHF20L1, PHF21A, PHF23, PHF24, PHKA1, PHKA2, PHKB, PHKG1, PHKG2, PHLDA1, PHLDA2, PHOSPHO1, PHOSPHO2, PHRF1, PHTF1, PHYHD1, PHYKPL, PI4K2A, PI4KB, PIAS1, PIAS3, PIAS4, PICK1, PIDD1,
PIGA, PIGF, PIGL, PIGO, PIGQ, PIGT, PIGU, PIGX, PIGZ, PIH1D1, PIH1D2, PIK3AP1, PIK3C2A, PIK3C2B, PIK3C3, PIK3CA, PIK3CD, PIK3CG, PIK3R2, PIK3R4, PIK3R5, PIKFYVE, PIM2, PIM3, PIN4

Term: hypothalamus
The ventral part of the diencephalon that forms the floor and part of the lateral wall of the third ventricle. Anatomically, it includes the preoptic area, optic tract, optic chiasm, mammillary bodies, tuber cinereum, infundibulum, and neurohypophysis, but for physiological purposes the neurohypophysis is considered a distinct structure. The hypothalamus may be divided into five regions or areas (area hypothalamica rostralis, area hypothalamica dorsalis, area hypothalamica intermedia, area hypothalamica lateralis and area hypothalamica posterior) or into three longitudinal zones (periventricular zone, medial zone, and lateral zone). The hypothalamic nuclei constitute that part of the corticodiencephalic mechanism that activates, controls and integrates the peripheral autonomic mechanisms, endocrine activity, and many somatic functions, e.g., a general regulation of water balance, body temperature, sleep, and food intake, and the development of secondary sex characteristics. The hypothalamus secretes vasopressin and oxytocin, which are stored in the pituitary, as well as many releasing factors (hypophysiotropic hormones), by means of which it exerts control over functions of the adenohypophysis.
Identifier: BTO:0000614
Parent terms: is a endocrine gland; part of diencephalon; part of limbic system
